# TG(20:0/18:1(11Z)/20:2n6)

Organism: Homo sapiens
Source: Harmonizome dataset HMDB Metabolites of Enzymes
Set type: metabolite
Association: protein-metabolite associations by manual literature curation
Measurement: association by literature curation

Genes (34):
- APOA1 (apolipoprotein A1)
- APOA4 (apolipoprotein A4)
- APOA5 (apolipoprotein A5)
- APOB (apolipoprotein B)
- APOC3 (apolipoprotein C3)
- APOE (apolipoprotein E)
- CD36 (CD36 molecule (CD36 blood group))
- CEL (carboxyl ester lipase)
- CES1 (carboxylesterase 1)
- CETP (cholesteryl ester transfer protein)
- CPT1A (carnitine palmitoyltransferase 1A)
- CPT1B (carnitine palmitoyltransferase 1B)
- CPT2 (carnitine palmitoyltransferase 2)
- DGAT1 (diacylglycerol O-acyltransferase 1)
- DGAT2 (diacylglycerol O-acyltransferase 2)
- LIPA (lipase A, lysosomal acid type)
- LIPC (lipase C, hepatic type)
- LIPE (lipase E, hormone sensitive type)
- LIPF (lipase F, gastric type)
- LIPG (lipase G, endothelial type)
- LPL (lipoprotein lipase)
- MGLL (monoglyceride lipase)
- MOGAT1 (monoacylglycerol O-acyltransferase 1)
- MOGAT2 (monoacylglycerol O-acyltransferase 2)
- MOGAT3 (monoacylglycerol O-acyltransferase 3)
- MTTP (microsomal triglyceride transfer protein)
- P4HB (prolyl 4-hydroxylase subunit beta)
- PLB1 (phospholipase B1)
- PNLIP (pancreatic lipase)
- PNLIPRP1 (pancreatic lipase related protein 1)
- PNLIPRP2 (pancreatic lipase related protein 2 (gene/pseudogene))
- PNPLA3 (patatin like domain 3, 1-acylglycerol-3-phosphate O-acyltransferase)
- PNPLA4 (patatin like domain 4, phospholipase and triacylglycerol lipase)
- SLC27A1 (solute carrier family 27 member 1)

Link: http://www.hmdb.ca/metabolites/HMDB45724
